Solenopsis aurea: curated Gene Ontology annotations
Source: UniProt-GOA
Evidence codes: ISS sequence or structural similarity

extracellular region (cellular component, GO:0005576)
- Gp-9 (Pheromone-binding protein Gp-9): located in, ISS

social behavior (biological process, GO:0035176)
- Gp-9: involved in, ISS
